Organism: Rattus norvegicus
Source: miEAA, GO Annotations indirect mature

microRNAs (1):
rno-miR-145-5p

microRNA set: erythrophore differentiation (GO:0048773)
